Gene list: Mammary Neoplasms
Species: Homo sapiens
Database: Harmonizome dataset DisGeNET Gene-Phenotype Associations
Link: https://www.disgenet.org/browser/0/1/0/C1257931
Set type: phenotype
Association: gene-phenotype associations curated from genetic association studies
Measurement: genetic association by data aggregation from genome-wide association and other genetic association studies

Genes (217):
GATM, RPS14, ESR2, GATA3, GGT1, CCND3, ALCAM, KRT7, SNRPD3, EPO, DDR1, MTOR, HNRNPAB, PADI4, BRCA1, CDK6, ESR1, PRDX2, PRLR, STAT5A, CSN3, ERBB2, TGFA, SRSF2, RBP1,
ENO1, GSN, ID1, RBP4, PTBP1, EGFR, FRMPD1, CDK4, CDH1, BAX, PSMA4, RB1, STC2, PRL, ATP5IF1, XRCC3, TF, FGF10, CNN3, CCNE1, LEP, AGT, LNPEP, CCNH, PLAU,
AREG, SLC12A2, STAT3, AGTR2, PIK3R1, MAPK1, GSK3B, PGAM1, RASA1, TYMS, PLK2, MMP3, MMP2, HNRNPA1, LIN7A, ACTG1, KIT, CASP1, CA9, CDKN2A, LHCGR, IL18BP, HRAS, UCP2, XIAP,
CASK, MPZL1, RPL6, BASP1, GH1, CASP8, PCNA, ACTB, KITLG, DNMT3B, GNAI2, CSN2, S1PR1, BAD, VAMP8, PKM, ACSL1, ID3, PEBP1, LPL, TXNIP, PCP4, AGTR1, DBI, S100A6,
PTGS2, DUSP6, MAPK3, PTGER1, LSR, RXRA, ACTN4, PIN1, CASP9, KRT71, NCOA1, SCARB1, NSMF, UBE2I, PSME1, PTN, AR, BCL2, TP53, KDR, ADCY5, CDKN1B, PTK2, ITGB3, EIF5A,
RNPEP, ALOX5AP, SGK1, MMP9, IL10, ABCG2, CCND1, LGALS7, TLE4, SNCG, EPCAM, NFE2L2, XDH, OXT, AFP, MIF, DES, COL5A1, TPM3, STMN1, CDS1, EPOR, FN1, FBXO10, COL18A1,
PHB1, MT-CO1, SOD2, TNFSF10, CASP3, SPP1, H3-3B, HIF1A, IL6ST, INSIG1, SLC25A10, MRC2, GDA, SPINT2, MGP, ID4, GSS, BCL2L1, ADIPOQ, PPARA, TSC22D1, EZR, ANXA4, DIO1, FABP4,
AURKA, CDKL2, CAPZB, MAP2K7, YWHAZ, RCN1, APAF1, RPL3, THRSP, CSNK2A1, RASGRF2, HP, EPHX1, G0S2, TKT, SCD, CASP7, CDC42, EFEMP1, MDH2, THBS1, CD44, TUBB2B, PARP1, SELENOP,
NUDT1, CAD, PGR, CSHL1, TRPS1, ANXA1, EEF1A1, AQP1, KRT5, TFF1, HBA1, RAN, HMOX1, IGF1, SOX9, FURIN, PDGFA
